Organism: Rattus norvegicus
Source: Alliance of Genome Resources disease annotations
Evidence codes: IMP mutant phenotype

Associated genes (1):
- Ptgs2 (prostaglandin-endoperoxide synthase 2): implicated, IMP PMID:18523723

Disease: retrograde amnesia
An amnestic disorder that involves a loss of one's pre-existing memories to conscious recollection.
Identifier: DOID:4543
Synonyms: Pre-Ictal Amnesia; pre-ictal amnesias; Pre Ictal Memory Loss; Pre-Ictal Memory Losses; Retrograde Amnesias; Retrograde Memory Loss
Parent terms: is a amnestic disorder
